Organism: Homo sapiens
Source: Blood transcription modules (Li and others, 2014)

Genes (11):
CSF2 CSF3 IFNG IL10 IL15 IL15RA IL23A IL2RA IL6 IL7R LIF

Module: cytokines - recepters cluster (M115)
